Organism: Homo sapiens
Source: Harmonizome dataset GAD Gene-Disease Associations
Set type: disease
Association: gene-disease associations curated from genetic association studies
Measurement: genetic association by data aggregation from genome-wide association and other genetic association studies

Genes (10):
- ACE (angiotensin I converting enzyme)
- ADRB1 (adrenoceptor beta 1)
- AGT (angiotensinogen)
- AGTR1 (angiotensin II receptor type 1)
- ESR1 (estrogen receptor 1)
- GNB3 (G protein subunit beta 3)
- MYBPC3 (myosin binding protein C3)
- MYH7 (myosin heavy chain 7)
- TNNI3 (troponin I3, cardiac type)
- TNNT2 (troponin T2, cardiac type)

Gene set: hypertrophy, left ventricular; left ventricular hypertrophy
disease cluster belonging to disease group cardiovascular (Genetic Association Database)
